Organism: Homo sapiens
Source: ChEA3 tissue library, all tissues
Content: genes co-expressed with the factor in samples of this tissue

Co-expressed genes (300):
CNIH2, CER1, RP11-758I14.3, PLSCR2, NHLH1, ISLR2, LHX2, LZTS1, LRRC74BNL, LEMD1, DKK4, RP11-29O6.2, LHX1, RHOBTB3, LHX5, INSM2, AC017078.1, MPP3, MAP1B, RPS20P14, RP11-296O14.1, RP11-397P13.7, CYP26A1, RPS15AP38, NICOL1,
KIR3DX1, AD000091.3, RP11-543B16.2, CABP7, MIXL1, HAS2, CDKN1C, RFPL2, NAV1, MMP23B, SLC25A6P2, TMEM200B, RP11-67P15.1, NACAD, RPL37P6, AC017080.1, UNCX, MMP23A, RP11-462L8.2, AL132640.1, RP11-7F18.1, AC007881.4, ATP5F1EP2, RPL23AP16, ADCY2,
ELAVL2, RP11-112N23.1, SERHL2, RP11-485M7.1, FIMP1, PTH2, RP11-398J16.1, RP11-524O24.2, RPS4XP8, PCBP4, RPL9P31, GNG8, UBBP2, MEX3A, GPC2, ELAVL3, SLC25A26, RPL36AP15, RP11-83M16.1, CTD-2311M21.2, TPT1P12, CNTNAP2, BARHL2, CHST8, RIPPLY1,
AC012671.2, INSM1, TPT1P4, RSPO3, RPS7P8, HAPLN1, RPL17P25, ELAVL4, DCC, MAP6, RP11-195C7.3, RP1-159A19.3, ZNF48, RP5-878I13.1, AC093698.1, RP11-53I6.1, RPL5P29, GALNT8, PA2G4P2, RPL3P4, RPS6P16, EMX2, CRIPTO3, H3P6, AC000089.3,
YTHDF2P1, RPS4XP1, CELF5, RP5-882O7.4, RP3-403A15.1, CCDC81, WNT3, CTB-147C22.3, DDAH2, CTC-505O3.1, CTB-88F18.3, ZSCAN18, RPL12P18, MAGEB17, TMEM163, PMM1, GYPE, TUBA1A, HNRNPA1P40, RPL7AP30, PSKH2, CHD7, RPS4XP11, ZFHX2, EEF1A1P41,
RP11-325O24.5, APC2, ZFTA, PHF21B, CTA-276O3.4, RPL26P37, EFS, P3H2, RP11-259G18.3, RP1-52D1.1, KHDRBS3, ARPC3P2, MAMLD1, RPL5P8, RPL17P37, CBFA2T2, RPS20P2, BOLA1, SURF2, RP11-1264N5.1, LGR5, GAL3ST4, RDX, SCRT1, KIF5C,
IVNS1ABP, RP11-630I5.1, KLHDC8A, RP11-697H10.1, ELFN1, SLC17A6, RPS4XP7, RP11-164H5.1, FLJ42102, CASTOR3P, DBNDD1, RP11-85G20.2, ST13P6, ZNF197, CTA-714B7.4, ARL4D, INA, STMN2, TMEM121B, CHODL, GYPB, RPS24P16, RPL29P25, RPL26P3, CTXN1,
HMGB3P9, GTF2IP1, RP11-416L21.1, GNAZ, AC073657.1, RP11-563H6.1, RPL23AP97, RP11-299L17.1, RP11-302F12.1, CRIPTO, SVBP, NODAL, IGFBPL1, RP11-61F5.1, RPS7P7, APOBEC3G, FNDC5, CPNE9, RPL7AP73, RPL21P2, ZIC3, TMEM128, AC004129.9, FAM171A2, RPL7AP10,
RBBP4, CNGB1, RP11-767N6.2, RPL35AP19, GDF1, GDAP1L1, CTD-2248H3.1, AC098614.1, BEND5, CELF3, CARM1LP, RP4-535B20.2, AC092933.3, RFPL3, EMX1, SANBR, CALCR, ATP5MFP6, LRRCC1, AC005534.6, RPL34P1, PIN1, GUCY1B2, TENM4, RP11-313M3.1,
PCDHA13, TAC3, ATCAY, RPS7P1, CTC-232P5.4, RP11-113C12.4, LIN28B, CDK20, RPS16P8, RPS7P11, RP11-447H19.4, RP11-537E18.1, MAGI3, ST13P18, RNF181, FP325331.1, RPL23AP75, GRP, TBR1, RP11-350D17.3, RPL36P16, JHY, FANCF, AC009977.1, RPL5P11,
RPS24P17, SLC35D3, RP13-585F24.1, KALRN, DIPK2A, PNPLA3, KLF8, ZIC4, RPL17P22, RPL23AP55, HSPD1P11, ST8SIA2, FAM131C, RP11-1072C15.1, OR8B1P, RPS15AP11, MYT1, RPL3P13, GATA6, DLL3, CTC-425K20.1, FZD7, RP11-425L10.1, RPL21P120, NKAIN4,
RP11-345J4.6, RPS15AP12, TP53I11, RD3, RP11-1046B16.1, RPL27AP8, ST8SIA4, CFAP298, BAALC, MTERF2, H2BW2, PCDHA12, TCEAL9, DTX3, RPS3AP44, OR5P2, TBL1XR1, CLIC1, KCNH8, RP1-102E24.9, GSC, MYL6BP1, GPM6A, RPL21P40, PAK3

Transcription factor: EOMES (eomesodermin)
